Organism: Homo sapiens
Source: Enrichr library ARCHS4 TFs Coexp
Set type: genes whose expression correlates most with the named gene across public RNA-seq samples
Resource: http://amp.pharm.mssm.edu/archs4

Genes (299):
UCHL3, NDUFS5, EEF1E1, MRPL13, CCT8, POMP, RP11-554D14.4, TIMM10, PPIL1, PSMA4, TRMT10C, CETN3, MND1, XRCC5, POLR3G, ILF2, SLIRP, DPPA3P2, SUMO1, SNRPC, COX16, MRPL39, SRP14, PDCD5, BOLA3,
PFDN1, PRPF40A, METAP2, PRAMEF4, CWC15, GTPBP4, SET, POLR2F, DPPA3, PRDX1, L1TD1, FASTKD2, EMG1, MRPS17, NUFIP1, PCNA, SRP9, ZNF723, KNOP1, RBPMS2, ZIM3, CRIPTO, LSM3, PSMB1, SUMO2,
TOMM22, NIFK, SNRPF, GPATCH4, TIMM23, NOP58, UBE2N, CENPN, OSTC, RRP15, RBX1, DIAPH3, SSB, SNRPE, DCAF13, RPL26L1, MRPS18C, PSMB7, VDAC2, NOP10, SDAD1, MORF4L1, NDUFC1, CENPQ, TSPAN6,
ZNF735, H2AZ1, MRPL51, GTF3C6, CDC26, SF3B6, ZFP42, RBM8A, COX7C, CYCS, DEPDC1B, ATP5MK, TIMCC, TOMM5, HMMR, ESF1, PSMB5, MRPS23, SDHAF3, FOXR1, TCEAL8, EIF4E, PAICS, ELOC, SALL4,
LSM6, TBCA, SARNP, LSM12, BRIX1, TXNDC17, DDX52, HAUS1, MRPL32, SLC16A1, PSMD12, OIP5, WDR43, HDAC2, CHCHD1, MPHOSPH6, POLR2K, TIMM17A, MRPL20, RP11-88I21.1, MAD2L1, CNIH4, COA4, MRPL1, RPF2,
LDHB, MALSU1, ZSCAN4, PWP1, LYAR, MRPL50, SNRPB2, GINS2, GMNN, PTRH2, PSMD7, CCT6A, PRAMEF6, NUDT15, CSRP2, SS18L2, LSM5, MIS18A, RBIS, SUV39H2, EXOSC9, GCSH, RFC4, COX6A1, BARD1,
RP11-240B13.2, TMEM97, PTGES3, SKP1, SINHCAF, NR6A1, SOX15, PSMB2, NDUFB6, PARPBP, TIMM8A, PSMB6, EIF2S1, NDUFA6, SKA3, MAGOHB, SSBP1, HPF1, CKS2, NME1, MMADHC, SNRPA1, UQCR10, NDUFAB1, SNRPD3,
PPP2R2A, BCCIP, CACYBP, TRMT6, SKA2, MRPL47, TPRX2, FAM133B, SGO1, GLRX3, HAT1, UTP15, PPAT, RPL39L, EXTL2, MSH2, EIF1AX, ZCCHC10, RPA3, CSE1L, ERVMER34-1, CRIPTO3, EXOSC8, ATG5, BZW1,
ZNF280A, PSMD14, UTP11, COXFA4, TAF9, MRPS21, C11orf58, TBPL1, CCT2, NDUFB3, CDKN3, NDUFB4, CDC123, RPP30, PSMA5, ATP5MF, CCNE1, CCNB1, PSMG2, RP11-432M8.17, NAE1, TMEM14C, DNAJC8, METTL5, TCP1,
TPRKB, ANAPC11, RTRAF, ANKRD18CP, DUXA, CENPU, EIF2S2, FKBP3, UBE2V2, TGS1, PRAMEF22, SRSF3, RIOK2, MRPL22, PIMREG, NDUFAF4, RARS1, DPY30, PAK1IP1, GTF2A2, VRK1, CEBPZ, DRG1, PRAMEF18, CENPW,
GGCT, PDCL3, DNTTIP2, NUDCD1, PRAMEF19, HELLS, PBDC1, TMA7, SRP19, TERF1, HIKESHI, NPM1, DNAJC19, MRPL15, PFDN4, RFC3, BEX3, SNRPD1, ENY2, CKS1B, TIPIN, SNRPD2, NUP37, RAN, ZSCAN5B,
PUM3, SNRPG, SEM1, PHAX, ATP5PO, PSMA3, TMX1, NIP7, NANOG, TEX10, SMC3, CTB-25J19.1, RBBP8, EIF3M, CDK7, RPL22L1, NDUFAF2, PCLAF, RPF1, KHDC1P1, USP44, EXOSC3, TIMM8B, HSPE1

Gene set: GTF2F2 human tf ARCHS4 coexpression
